synapse assembly (GO:0007416)
Danio rerio, FishEnrichr library GO Biological Process 2018

Set type: genes annotated to a Gene Ontology biological process

Genes (17):
bdnf, cdh2, ctbp2a, get3, gjd1a, mecp2, nbeaa, npas4a, npas4b, rapsn, sdcbp2, shank1, shank2b, shank3a, shank3b, si:ch1073-450f2, tjp1b
